Organism: Xenopus laevis
Source: Gene Ontology annotations
Aspect: biological process
Evidence codes: IEA electronic annotation

Genes annotated directly: acts upstream of or within, IEA (8):
- gmpr.L (guanosine monophosphate reductase L homeolog)
- nt5dc4.L (5'-nucleotidase domain containing 4 L homeolog)
- gmpr2.S (guanosine monophosphate reductase 2 S homeolog)
- rbks.L (ribokinase L homeolog)
- nt5c2.L (5'-nucleotidase, cytosolic II L homeolog)
- guk1.L (guanylate kinase 1 L homeolog)
- guk1.S (guanylate kinase 1 S homeolog)
- nmnat1.L (nicotinamide nucleotide adenylyltransferase 1 L homeolog)

Further genes annotated to more specific terms (168):
adcy1.L, adcy3.L, adcy4.L, adcy5.S, adcy6.L, adcy6.S, adcy7.L, adcy8.L, adcy8.S, adcy9.L, adk.S, adsl.L, adss1.L, adss1.S, adss2.L, afmid.L, ak1.L, ak1.S, ak2.L, ak2.S, ak3.L, ak3.S, ak4.L, ak4.S, aldh1l1.L,
aldoa.L, aldoa.S, aldob.L, aldob.S, aldoc.L, ampd1.L, ampd1.S, ampd2.S, ampd3.S, aprt.L, aspdh.S, atic.L, atic.S, atp5f1a.L, atp5f1a.S, atp5f1b.L, atp5f1b.S, atp5f1c.L, atp5f1c.S, atp5f1d.L, atp5f1d.S, atp5mc2.L, atp5mc2.S, atp5mc3.L, atp5mc3.S,
atp5mg.L, atp5pb.L, atp5pb.S, atp5pd.L, atp5pd.S, atp5pf.L, atp5pf.S, atp5po.L, atp5po.S, atp6v1a.L, atp6v1a.S, atp6v1al.L, atp6v1b1.L, atp6v1b2.L, atp6v1b2.S, bpgm.L, bpgm.S, eno1.L, eno1.S, eno3.L, eno4.L, fignl1.L, foxk2.L, g6pd.L, gapdh.L,
gapdh.S, gart.L, gck.L, gmps.L, gmps.S, gnai3.S, gpi.L, gpi.S, gtpbp1.S, gucy1a2.S, gucy1b1.S, gucy2d.S, h6pd.L, h6pd.S, haao.L, hk1.L, hk3.L, hk3.S, hkdc1.L, hkdc1.S, hprt1.L, hprt1.S, impdh1.L, impdh2.L, impdh2.S,
kynu.L, mthfd1.L, nadk.L, nadk2.S, nadsyn1.L, nampt.L, nampt.S, naprt.S, nme2.L, nme2.S, nme3.L, nme3.S, nme4.L, nme4.S, nme5.L, nme6.L, nme6.S, nme7.L, nme7.S, nme9.L, noct.L, nudt16.L, paics.2.L, paics.L, paics.S,
papss1.L, papss2.S, parp1.L, pde4a.S, pde4b.L, pde4b.S, pde4c.S, pde8a.L, pde8a.S, pfas.S, pfkm.L, pfkm.S, pfkp.L, pfkp.S, pgam1.L, pgam1.S, pgam2.L, pgam2.S, pgd.L, pgk1.L, pgk1.S, pgls.L, pgls.S, pklr.L, pklr.S,
pkm.L, pkm.S, ppat.L, ppat.S, prps2.L, qprt.L, ran.L, rpe.S, rpia.L, samhd1.L, shpk.L, shpk.S, slc25a12.L, slc25a13.L, slc25a13.S, taldo1.L, tpi1.L, tpi1.S

GO term: purine nucleotide metabolic process
The chemical reactions and pathways involving a purine nucleotide, a compound consisting of nucleoside (a purine base linked to a deoxyribose or ribose sugar) esterified with a phosphate group at either the 3' or 5'-hydroxyl group of the sugar.
Identifier: GO:0006163
Synonyms: purine nucleotide metabolism
Parent terms: is a nucleotide metabolic process; is a purine-containing compound metabolic process
Child terms with annotated genes: purine nucleotide biosynthetic process (96); purine nucleotide catabolic process (46); NADP+ metabolic process (15); purine ribonucleotide metabolic process (138); purine deoxyribonucleotide metabolic process (3); NAD+ metabolic process (15); cyclic purine nucleotide metabolic process (19)
